Relations of Homo sapiens SYT12 in MSigDB transcription factor motif sets, through Pathway Commons

SYT12 has its expression controlled by AHR; CREB1; MAX; MTF1; MYC; POU1F1; STAT5B; ZBTB14.